Gene list: fistulas
Species: Homo sapiens
Database: Harmonizome dataset GeneRIF Biological Term Annotations
Set type: biological term
Association: gene-biological term associations from literature-supported statements describing functions of genes
Measurement: association by literature curation

Genes (12):
- CRP (C-reactive protein)
- TIMP4 (TIMP metallopeptidase inhibitor 4)
- NOD2 (nucleotide binding oligomerization domain containing 2)
- IGF1 (insulin like growth factor 1)
- F5 (coagulation factor V)
- MMP9 (matrix metallopeptidase 9)
- MMP2 (matrix metallopeptidase 2)
- IGF1R (insulin like growth factor 1 receptor)
- ABCB1 (ATP binding cassette subfamily B member 1)
- F2 (coagulation factor II, thrombin)
- HSPA1B (heat shock protein family A (Hsp70) member 1B)
- TIMP2 (TIMP metallopeptidase inhibitor 2)
